Organism: Saccharomyces cerevisiae S288C
Source: Alliance of Genome Resources disease annotations
Evidence codes: IEA electronic annotation

Associated genes (2):
- GSY1 (glycogen (starch) synthase GSY1): implicated via orthology, IEA based on GYS2 (Hsa)
- GSY2 (glycogen (starch) synthase GSY2): implicated via orthology, IEA based on GYS2 (Hsa)

Disease: liver glycogen storage disease
A glycogen storage disease that has material basis in homozygous or compound heterozygous mutation in the GYS2 gene which encodes glycogen synthase-2, on chromosome 12p12.
Identifier: DOID:0061271
Synonyms: glycogen storage disease 0, liver; GLYCOGEN STORAGE DISORDER DUE TO HEPATIC GLYCOGEN SYNTHASE DEFICIENCY; GSD 0a; GSD0A; GYS2-RELATED CONDITION; hypoglycemia with deficiency of glycogen synthetase in the liver
Parent terms: is a autosomal recessive disease; is a glycogen storage disease; is a liver disease
